Gene set: FGFR1
Organism: Homo sapiens
Source: Harmonizome dataset PhosphoSitePlus Substrates of Kinases
Set type: kinase
Association: substrate-kinase associations from low-throughput or high-throughput phosphoproteomics data
Measurement: association by data aggregation
fibroblast growth factor receptor 1. The protein encoded by this gene is a member of the fibroblast growth factor receptor (FGFR) family, where amino acid sequence is highly conserved between members and throughout evolution. FGFR family members differ from one another in their ligand affinities and tissue distribution. A full-length representative protein consists of an extracellular region, composed of three immunoglobulin-like domains, a single hydrophobic membrane-spanning segment and a cytoplasmic tyrosine kinase domain. The extracellular portion of the protein interacts with fibroblast growth factors, setting in motion a cascade of downstream signals, ultimately influencing mitogenesis and differentiation. This particular family member binds both acidic and basic fibroblast growth factors and is involved in limb induction. Mutations in this gene have been associated with Pfeiffer syndrome, Jackson-Weiss syndrome, Antley-Bixler syndrome, osteoglophonic dysplasia, and autosomal dominant Kallmann syndrome 2. Chromosomal aberrations involving this gene are associated with stem cell myeloproliferative disorder and stem cell leukemia lymphoma syndrome. Alternatively spliced variants which encode different protein isoforms have been described; however, not all variants have been fully characterized. [provided by RefSeq, Jul 2008] (NCBI Entrez Gene Database, 2260)
Link: http://www.ncbi.nlm.nih.gov/gene/2260

Genes (9):
- AMOTL2 (angiomotin like 2)
- FGFR1 (fibroblast growth factor receptor 1)
- FGFR3 (fibroblast growth factor receptor 3)
- ITGB4 (integrin subunit beta 4)
- LDHA (lactate dehydrogenase A)
- PDK1 (pyruvate dehydrogenase kinase 1)
- PDP1 (pyruvate dehydrogenase phosphatase catalytic subunit 1)
- PKM (pyruvate kinase M1/2)
- ZMYM2 (zinc finger MYM-type containing 2)
